Relations of Homo sapiens PELI3 in curated interaction databases, through Pathway Commons

PELI3 interacts with ADORA1 (BioGRID) [PMID 33961781]; APP (BioGRID) [PMID 21832049]; CAMK2G (IntAct/BioGRID) [PMID 32707033]; CCT2 (BioGRID) [PMID 33961781]; CCT6A (BioGRID) [PMID 33961781]; CCT6B (BioGRID) [PMID 33961781]; CCT7 (BioGRID) [PMID 33961781]; DNAJB4 (BioGRID) [PMID 26186194]; EIF2S3 (IntAct) [PMID 32814053]; ERN1 (IntAct) [PMID 32814053]; FKBP1A (IntAct) [PMID 32814053]; HSPA1A (BioGRID) [PMID 33961781]; HSPA1B (BioGRID) [PMID 33961781]; HSPA2 (IntAct/BioGRID) [PMID 32814053, 33961781]; HSPA6 (BioGRID) [PMID 33961781]; HSPA7 (BioGRID) [PMID 33961781]; HSPA8 (BioGRID) [PMID 33961781]; IQSEC1 (BioGRID) [PMID 33961781]; IRAK1 (IntAct/DIP/BioGRID/HPRD) [PMID 12874243, 15917247, 16884718, 17675297, 18326498, 19081057 and 1 more]; IRAK2 (BioGRID/HPRD) [PMID 17675297]; IRAK4 (BioGRID/HPRD) [PMID 17675297]; KANK2 (BioGRID) [PMID 26186194]; MAP3K14 (IntAct/BioGRID/HPRD) [PMID 12874243]; MAP3K7 (IntAct/BioGRID/HPRD) [PMID 12874243, 15917247, 18326498]; PIK3R3 (IntAct/BioGRID) [PMID 25814554].
PELI3 interacts with PRKACG (BioGRID) [PMID 33961781]; RIGI (BioGRID) [PMID 32513696]; RIPK2 (BioGRID) [PMID 23892723]; RUVBL1 (BioGRID) [PMID 33961781]; SARS1 (IntAct) [PMID 32814053]; STUB1 (BioGRID) [PMID 26186194]; TRAF6 (IntAct/BioGRID/HPRD) [PMID 12874243, 15917247, 18326498, 23042151, 25027698]; TRIM55 (BioGRID) [PMID 31391242]; TRIM63 (BioGRID) [PMID 31391242]; TUBA1A (BioGRID) [PMID 33961781]; TUBB (BioGRID) [PMID 33961781]; UBE2N (BioGRID) [PMID 23892723]; UBE2V1 (BioGRID) [PMID 23892723]; UQCRFS1 (BioGRID) [PMID 25027698]; ZNF195 (BioGRID) [PMID 33961781].